Organism: Mus musculus
Source: miEAA, GO Annotations indirect mature

microRNAs (5):
- mmu-miR-15a-5p
- mmu-miR-301b-3p
- mmu-miR-19b-3p
- mmu-miR-17-5p
- mmu-miR-324-3p

microRNA set: cardiac muscle tissue growth (GO:0055017)
